# dendrite morphogenesis

Organism: Homo sapiens
Source: Harmonizome dataset GO Biological Process Annotations 2023
Set type: biological process
Association: gene-biological process associations from curated gene annotations
Measurement: association by literature curation

The process in which the anatomical structures of a dendrite are generated and organized. A dendrite is a freely branching protoplasmic process of a nerve cell. (Gene Ontology, GO_0048813)

Genes (36):
- MEF2A (myocyte enhancer factor 2A)
- PHACTR1 (phosphatase and actin regulator 1)
- EPHB3 (EPH receptor B3)
- BTBD3 (BTB domain containing 3)
- CDC42 (cell division cycle 42)
- WNT7A (Wnt family member 7A)
- DIP2A (DIP2 acetate--CoA ligase A)
- DCDC2 (doublecortin domain containing 2)
- DOCK10 (dedicator of cytokinesis 10)
- EPHB1 (EPH receptor B1)
- EPHB2 (EPH receptor B2)
- MAPK8IP2 (mitogen-activated protein kinase 8 interacting protein 2)
- SDC2 (syndecan 2)
- LRP4 (LDL receptor related protein 4)
- CTNND2 (catenin delta 2)
- DLG4 (discs large MAGUK scaffold protein 4)
- SHANK3 (SH3 and multiple ankyrin repeat domains 3)
- KLF7 (KLF transcription factor 7)
- CELSR2 (cadherin EGF LAG seven-pass G-type receptor 2)
- CHRNA7 (cholinergic receptor nicotinic alpha 7 subunit)
- PTN (pleiotrophin)
- TAOK2 (TAO kinase 2)
- FARP1 (FERM, ARH/RhoGEF and pleckstrin domain protein 1)
- WASL (WASP like actin nucleation promoting factor)
- MINK1 (misshapen like kinase 1)
- CTNNA2 (catenin alpha 2)
- ZNF365 (zinc finger protein 365)
- DVL1 (dishevelled segment polarity protein 1)
- NOL3 (nucleolar protein 3)
- TMEM106B (transmembrane protein 106B)
- MAP6 (microtubule associated protein 6)
- ABITRAM (actin binding transcription modulator)
- MAP2 (microtubule associated protein 2)
- SHANK1 (SH3 and multiple ankyrin repeat domains 1)
- PAK3 (p21 (RAC1) activated kinase 3)
- PTEN (phosphatase and tensin homolog)

Link: http://amigo.geneontology.org/amigo/term/GO_0048813
